Gene set: Aberrant Crypt Foci
Species: Homo sapiens
Database: Harmonizome dataset CTD Gene-Disease Associations
Description: a neoplastic lesion in which large, thick clusters of abnormal tube-like glands are found in the lining of the colon and rectum; aberrant crypt foci are precursors of colorectal polyps, adenoma and colon cancer (Mammalian Phenotype Ontology, MP_0012673)
Link: http://ctdbase.org/detail.go?type=disease&acc=MESH:D058739
Set type: disease
Association: gene-disease associations by manual literature curation
Measurement: association by literature curation

Genes (32):
- GCG (glucagon)
- APC (APC regulator of Wnt signaling pathway)
- CTNNB1 (catenin beta 1)
- HRAS (HRas proto-oncogene, GTPase)
- CCND1 (cyclin D1)
- IFNG (interferon gamma)
- GSK3B (glycogen synthase kinase 3 beta)
- CDH1 (cadherin 1)
- PTGS2 (prostaglandin-endoperoxide synthase 2)
- NFKB1 (nuclear factor kappa B subunit 1)
- RELA (RELA proto-oncogene, NF-kB subunit)
- TP53 (tumor protein p53)
- CYP1A1 (cytochrome P450 family 1 subfamily A member 1)
- PCNA (proliferating cell nuclear antigen)
- IL2 (interleukin 2)
- EGFR (epidermal growth factor receptor)
- GSR (glutathione-disulfide reductase)
- NFE2L2 (NFE2 like bZIP transcription factor 2)
- CAT (catalase)
- NOS2 (nitric oxide synthase 2)
- NQO1 (NAD(P)H quinone dehydrogenase 1)
- HSPA5 (heat shock protein family A (Hsp70) member 5)
- BCL2 (BCL2 apoptosis regulator)
- KRT5 (keratin 5)
- PARP1 (poly(ADP-ribose) polymerase 1)
- STAT3 (signal transducer and activator of transcription 3)
- IL1B (interleukin 1 beta)
- MAPK3 (mitogen-activated protein kinase 3)
- MAPK1 (mitogen-activated protein kinase 1)
- MMP2 (matrix metallopeptidase 2)
- IL6 (interleukin 6)
- STAT1 (signal transducer and activator of transcription 1)
